Curated Gene Ontology annotations of one organism
Evidence codes: IDA direct assay; ISS sequence or structural similarity; NAS non-traceable author statement; TAS traceable author statement

BRCA1-A complex (cellular component, GO:0070531)
- BABAM2 (BRISC and BRCA1-A complex member 2): part of, ISS

BRISC complex (cellular component, GO:0070552)
- BABAM2: part of, ISS

P-body (cellular component, GO:0000932)
- TRIM5 (Tripartite motif-containing protein 5): located in, ISS

PML body (cellular component, GO:0016605)
- Q15JD3 (Protein PML): located in, ISS

angiogenin-PRI complex (cellular component, GO:0032311)
- ANG (Angiogenin): part of, ISS

basement membrane (cellular component, GO:0005604)
- ANG: located in, ISS

basolateral plasma membrane (cellular component, GO:0016323)
- CD81 (CD81 protein): located in, ISS

cell surface (cellular component, GO:0009986)
- MBL2 (Mannose-binding protein C): located in, ISS

chromosome (cellular component, GO:0005694)
- NR3C1 (Glucocorticoid receptor): located in, ISS

cleavage furrow (cellular component, GO:0032154)
- RALA (Ras-related protein Ral-A): located in, ISS

cornified envelope (cellular component, GO:0001533)
- IVL (Involucrin): located in, ISS

cytoplasm (cellular component, GO:0005737)
- ANG: is active in, ISS
- FKBP5 (Peptidyl-prolyl cis-trans isomerase FKBP5): located in, ISS
- BABAM2: located in, ISS
- VDR (Vitamin D3 receptor): located in, ISS
- NR3C1: located in, ISS
- TRIM5: located in, ISS
- PPIA (Peptidyl-prolyl cis-trans isomerase A): located in, ISS
- HNRNPA2B1 (Heterogeneous nuclear ribonucleoproteins A2/B1): located in, ISS

cytoplasmic ribonucleoprotein granule (cellular component, GO:0036464)
- TRIM5: located in, ISS

cytosol (cellular component, GO:0005829)
- PPIA: located in, ISS

endocytic vesicle (cellular component, GO:0030139)
- ANG: located in, ISS

extracellular exosome (cellular component, GO:0070062)
- HNRNPA2B1: located in, ISS

extracellular region (cellular component, GO:0005576)
- ANG: located in, ISS
- MSPA (Beta-microseminoprotein A1): located in, TAS PMID:10491085
- MSPJ (Beta-microseminoprotein J1): located in, NAS PMID:10491085
- DEFB1 (Beta-defensin 1): located in, ISS
- PPIA: located in, ISS
- IAPP (Islet amyloid polypeptide): located in, ISS
- MBL2: located in, ISS
- CAMP (Cathelicidin antimicrobial peptide): located in, ISS
- RNASE6 (Ribonuclease K6): located in, ISS
- MSPE (Beta-microseminoprotein E1): located in, TAS PMID:10491085

immunological synapse (cellular component, GO:0001772)
- CD81: located in, ISS

lysosome (cellular component, GO:0005764)
- RNASE6: located in, ISS

membrane (cellular component, GO:0016020)
- DEFB1: located in, ISS
- CD81: located in, ISS

microvesicle (cellular component, GO:1990742)
- DEFB1: located in, ISS

mitochondrial inner membrane (cellular component, GO:0005743)
- MT-ND1 (NADH-ubiquinone oxidoreductase chain 1): located in, ISS

mitochondrion (cellular component, GO:0005739)
- RALA: located in, ISS
- NR3C1: located in, ISS

nuclear periphery (cellular component, GO:0034399)
- MSX1 (Homeobox protein MSX-1): is active in, ISS

nuclear speck (cellular component, GO:0016607)
- NR3C1: located in, ISS

nucleolus (cellular component, GO:0005730)
- ANG: located in, ISS
- Q15JD3: located in, ISS

nucleoplasm (cellular component, GO:0005654)
- Q15JD3: located in, ISS

nucleus (cellular component, GO:0005634)
- ANG: located in, ISS; is active in, ISS
- FKBP5: located in, ISS
- BABAM2: located in, ISS
- VDR: located in, ISS
- NR3C1: located in, ISS
- TRIM5: located in, ISS
- PPIA: located in, ISS
- HNRNPA2B1: located in, ISS
- MSX1: located in, ISS

plasma membrane (cellular component, GO:0005886)
- RALA: located in, ISS
- Q9GLG9 (Tetraspanin): located in, ISS
- CD81: located in, ISS
- MC1R (Melanocyte-stimulating hormone receptor): located in, ISS

ribonucleoprotein complex (cellular component, GO:1990904)
- HNRNPA2B1: part of, ISS

sperm midpiece (cellular component, GO:0097225)
- DEFB1: located in, ISS

symbiont cell surface (cellular component, GO:0106139)
- MBL2: is active in, ISS

tetraspanin-enriched microdomain (cellular component, GO:0097197)
- CD81: located in, ISS

vesicle (cellular component, GO:0031982)
- CAMP: located in, ISS

ATP hydrolysis activity (molecular function, GO:0016887)
- HSPA8 (Heat shock cognate 71 kDa protein): enables, ISS

CCR6 chemokine receptor binding (molecular function, GO:0031731)
- DEFB1: enables, ISS

DNA-binding transcription factor activity (molecular function, GO:0003700)
- NR3C1: enables, ISS

Edg-2 lysophosphatidic acid receptor binding (molecular function, GO:0031755)
- RALA: enables, ISS

GTP binding (molecular function, GO:0005525)
- RALA: enables, IDA PMID:15530367

GTPase activity (molecular function, GO:0003924)
- RALA: enables, ISS

N6-methyladenosine-containing RNA reader activity (molecular function, GO:1990247)
- HNRNPA2B1: enables, ISS

NADH dehydrogenase (ubiquinone) activity (molecular function, GO:0008137)
- MT-ND1: enables, ISS

RNA nuclease activity (molecular function, GO:0004540)
- ANG: enables, ISS

actin binding (molecular function, GO:0003779)
- ANG: enables, ISS

cholesterol binding (molecular function, GO:0015485)
- CD81: enables, ISS

copper ion binding (molecular function, GO:0005507)
- ANG: enables, ISS

heparan sulfate binding (molecular function, GO:1904399)
- PPIA: enables, ISS

heparin binding (molecular function, GO:0008201)
- ANG: enables, ISS

hormone activity (molecular function, GO:0005179)
- IAPP: enables, ISS

identical protein binding (molecular function, GO:0042802)
- DEFB1: enables, ISS

integrin binding (molecular function, GO:0005178)
- PPIA: enables, ISS
- CD81: enables, ISS

mRNA 3'-UTR binding (molecular function, GO:0003730)
- HNRNPA2B1: enables, ISS

miRNA binding (molecular function, GO:0035198)
- HNRNPA2B1: enables, ISS

nuclear receptor activity (molecular function, GO:0004879)
- VDR: enables, ISS
- NR3C1: enables, ISS

pattern recognition receptor activity (molecular function, GO:0038187)
- TRIM5: enables, ISS

peptidyl-prolyl cis-trans isomerase activity (molecular function, GO:0003755)
- FKBP5: enables, ISS
- PPIA: enables, ISS

polyubiquitin modification-dependent protein binding (molecular function, GO:0031593)
- BABAM2: enables, ISS

protein homodimerization activity (molecular function, GO:0042803)
- ANG: enables, ISS

receptor ligand activity (molecular function, GO:0048018)
- IAPP: enables, ISS

signaling receptor binding (molecular function, GO:0005102)
- ANG: enables, ISS

single-stranded telomeric DNA binding (molecular function, GO:0043047)
- HNRNPA2B1: enables, ISS

steroid binding (molecular function, GO:0005496)
- NR3C1: enables, ISS

steroid hormone binding (molecular function, GO:1990239)
- NR3C1: enables, ISS

tRNA-specific ribonuclease activity (molecular function, GO:0004549)
- ANG: enables, ISS

transcription cis-regulatory region binding (molecular function, GO:0000976)
- MSX1: enables, ISS

ubiquitin-protein transferase activity (molecular function, GO:0004842)
- TRIM5: enables, ISS

CD4-positive, alpha-beta T cell costimulation (biological process, GO:0035783)
- CD81: involved in, ISS

actin filament polymerization (biological process, GO:0030041)
- ANG: involved in, ISS

activation of innate immune response (biological process, GO:0002218)
- TRIM5: involved in, ISS

activation of protein kinase B activity (biological process, GO:0032148)
- PPIA: involved in, ISS

amylin receptor signaling pathway (biological process, GO:0097647)
- IAPP: involved in, ISS

angiogenesis (biological process, GO:0001525)
- ANG: involved in, ISS

apoptotic process (biological process, GO:0006915)
- PPIA: involved in, ISS

calcium-mediated signaling (biological process, GO:0019722)
- DEFB1: involved in, ISS

cell adhesion molecule production (biological process, GO:0060352)
- PPIA: involved in, ISS

cellular response to glucocorticoid stimulus (biological process, GO:0071385)
- NR3C1: involved in, ISS

cellular response to low-density lipoprotein particle stimulus (biological process, GO:0071404)
- CD81: involved in, ISS

cellular response to oxidative stress (biological process, GO:0034599)
- PPIA: involved in, ISS

cellular response to steroid hormone stimulus (biological process, GO:0071383)
- NR3C1: involved in, ISS

clathrin coat disassembly (biological process, GO:0072318)
- HSPA8: involved in, IDA PMID:8524399

cytoplasmic stress granule assembly (biological process, GO:0034063)
- ANG: involved in, ISS

defense response to Gram-negative bacterium (biological process, GO:0050829)
- DEFB1: involved in, ISS

defense response to Gram-positive bacterium (biological process, GO:0050830)
- DEFB1: involved in, ISS

defense response to virus (biological process, GO:0051607)
- RNASE2 (Non-secretory ribonuclease): involved in, IDA in interaction with taxon 208895 PMID:9826755

double-strand break repair (biological process, GO:0006302)
- BABAM2: involved in, ISS

endoplasmic reticulum to Golgi vesicle-mediated transport (biological process, GO:0006888)
- CD81: involved in, ISS

endothelial cell activation (biological process, GO:0042118)
- PPIA: involved in, ISS

hematopoietic stem cell proliferation (biological process, GO:0071425)
- ANG: involved in, ISS

humoral immune response mediated by circulating immunoglobulin (biological process, GO:0002455)
- CD81: involved in, ISS

immunological synapse formation (biological process, GO:0001771)
- CD81: involved in, ISS

inner ear development (biological process, GO:0048839)
- MSX1: involved in, ISS

keratinocyte differentiation (biological process, GO:0030216)
- IVL: involved in, ISS

leukocyte chemotaxis (biological process, GO:0030595)
- PPIA: involved in, ISS

mRNA export from nucleus (biological process, GO:0006406)
- HNRNPA2B1: involved in, ISS

mRNA splicing, via spliceosome (biological process, GO:0000398)
- HNRNPA2B1: involved in, ISS

macrophage fusion (biological process, GO:0034238)
- CD81: involved in, ISS

membrane raft localization (biological process, GO:0051665)
- RALA: involved in, ISS

miRNA transport (biological process, GO:1990428)
- HNRNPA2B1: involved in, ISS

mitochondrial electron transport, NADH to ubiquinone (biological process, GO:0006120)
- MT-ND1: involved in, ISS

mitochondrial respiratory chain complex I assembly (biological process, GO:0032981)
- MT-ND1: involved in, ISS

mitotic G2 DNA damage checkpoint signaling (biological process, GO:0007095)
- BABAM2: involved in, ISS

myoblast fusion involved in skeletal muscle regeneration (biological process, GO:0014905)
- CD81: involved in, ISS

negative regulation of DNA-templated transcription (biological process, GO:0045892)
- Q15JD3: involved in, ISS
- TWIST1 (Twist-related protein 1): involved in, ISS

negative regulation of angiogenesis (biological process, GO:0016525)
- Q15JD3: involved in, ISS

negative regulation of apoptotic process (biological process, GO:0043066)
- ANG: involved in, ISS

negative regulation of cell growth (biological process, GO:0030308)
- Q15JD3: involved in, ISS

negative regulation of gene expression (biological process, GO:0010629)
- MSX1: acts upstream of, ISS

negative regulation of odontoblast differentiation (biological process, GO:1901330)
- MSX1: involved in, ISS

negative regulation of oxidative stress-induced intrinsic apoptotic signaling pathway (biological process, GO:1902176)
- PPIA: involved in, ISS

negative regulation of protein K48-linked ubiquitination (biological process, GO:0061944)
- PPIA: involved in, ISS

negative regulation of protein kinase activity (biological process, GO:0006469)
- PPIA: involved in, ISS

negative regulation of protein phosphorylation (biological process, GO:0001933)
- PPIA: involved in, ISS

negative regulation of smooth muscle cell proliferation (biological process, GO:0048662)
- ANG: involved in, ISS

negative regulation of stress-activated MAPK cascade (biological process, GO:0032873)
- PPIA: involved in, ISS

negative regulation of translation in response to stress (biological process, GO:0032055)
- ANG: involved in, ISS

neutrophil activation (biological process, GO:0042119)
- CAMP: involved in, ISS

neutrophil chemotaxis (biological process, GO:0030593)
- PPIA: involved in, ISS

nose development (biological process, GO:0043584)
- MSX1: involved in, ISS

osteoclast fusion (biological process, GO:0072675)
- CD81: involved in, ISS

peptide cross-linking (biological process, GO:0018149)
- IVL: involved in, ISS

platelet activation (biological process, GO:0030168)
- PPIA: involved in, ISS

platelet aggregation (biological process, GO:0070527)
- PPIA: involved in, ISS

positive regulation of B cell activation (biological process, GO:0050871)
- CD81: involved in, ISS

positive regulation of B cell receptor signaling pathway (biological process, GO:0050861)
- CD81: involved in, ISS

positive regulation of CD4-positive, alpha-beta T cell proliferation (biological process, GO:2000563)
- CD81: involved in, ISS

positive regulation of DNA repair (biological process, GO:0045739)
- BABAM2: involved in, ISS

positive regulation of MAPK cascade (biological process, GO:0043410)
- TRIM5: involved in, ISS
- Q9GLG9: involved in, ISS
- PPIA: involved in, ISS
- CD81: involved in, ISS

positive regulation of T cell activation via T cell receptor contact with antigen bound to MHC molecule on antigen presenting cell (biological process, GO:2001190)
- CD81: involved in, ISS

positive regulation of T cell receptor signaling pathway (biological process, GO:0050862)
- CD81: involved in, ISS

positive regulation of T-helper 2 cell cytokine production (biological process, GO:2000553)
- CD81: involved in, ISS

positive regulation of canonical NF-kappaB signal transduction (biological process, GO:0043123)
- TRIM5: involved in, ISS

positive regulation of cell cycle (biological process, GO:0045787)
- MSX1: involved in, ISS

positive regulation of endothelial cell proliferation (biological process, GO:0001938)
- ANG: involved in, ISS

positive regulation of flagellated sperm motility involved in capacitation (biological process, GO:0060474)
- DEFB1: involved in, ISS

positive regulation of inflammatory response to antigenic stimulus (biological process, GO:0002863)
- CD81: involved in, ISS

positive regulation of mitochondrial fission (biological process, GO:0090141)
- RALA: involved in, ISS

positive regulation of odontogenesis (biological process, GO:0042482)
- MSX1: involved in, ISS

positive regulation of protein phosphorylation (biological process, GO:0001934)
- PPIA: involved in, ISS

positive regulation of protein secretion (biological process, GO:0050714)
- ANG: involved in, ISS

positive regulation of receptor clustering (biological process, GO:1903911)
- CD81: involved in, ISS

positive regulation of transcription by RNA polymerase II (biological process, GO:0045944)
- NR3C1: involved in, ISS

primary miRNA processing (biological process, GO:0031053)
- HNRNPA2B1: involved in, ISS

protein K63-linked ubiquitination (biological process, GO:0070534)
- TRIM5: involved in, ISS

protein folding (biological process, GO:0006457)
- FKBP5: involved in, ISS

protein localization to mitochondrion (biological process, GO:0070585)
- RALA: involved in, ISS

protein localization to plasma membrane (biological process, GO:0072659)
- Q9GLG9: involved in, ISS
- CD81: involved in, ISS

protein peptidyl-prolyl isomerization (biological process, GO:0000413)
- PPIA: involved in, ISS

protein-containing complex assembly (biological process, GO:0065003)
- Q15JD3: involved in, ISS

rRNA transcription (biological process, GO:0009303)
- ANG: involved in, ISS

receptor internalization (biological process, GO:0031623)
- CD81: involved in, ISS

regulation of apoptotic signaling pathway (biological process, GO:2001233)
- PPIA: involved in, ISS

regulation of exocytosis (biological process, GO:0017157)
- RALA: involved in, ISS

regulation of lipopolysaccharide-mediated signaling pathway (biological process, GO:0031664)
- TRIM5: involved in, ISS

regulation of macrophage migration (biological process, GO:1905521)
- CD81: involved in, ISS

regulation of odontogenesis (biological process, GO:0042481)
- MSX1: involved in, ISS

regulation of viral genome replication (biological process, GO:0045069)
- PPIA: involved in, ISS

response to UV-B (biological process, GO:0010224)
- IVL: involved in, ISS

response to hypoxia (biological process, GO:0001666)
- ANG: involved in, ISS
- Q15JD3: involved in, ISS

response to ionizing radiation (biological process, GO:0010212)
- BABAM2: involved in, ISS

roof of mouth development (biological process, GO:0060021)
- MSX1: involved in, ISS

signaling (biological process, GO:0023052)
- ANG: involved in, ISS

vitamin D receptor signaling pathway (biological process, GO:0070561)
- VDR: involved in, ISS

Organism: Saguinus oedipus
